ABplaap
Caenorhabditis elegans, WormBase anatomy annotations

embryonic cell

Identifier: WBbt:0006410
Parent terms: is a embryonic cell

Genes expressed here (6):
- ten-1 (EGF-like domain-containing protein;Teneurin-1;Tox-GHH domain-containing protein): WBPaper00025239
- pes-1 (Forkhead box protein pes-1): WBPaper00040986; WBPaper00001926
- nhr-2 (Nuclear hormone receptor family member nhr-2): WBPaper00040986 | uncertain, WBPaper00002779
- egl-18 (Putative transcription factor egl-18): WBPaper00004833
- hcp-3 (Histone H3-like centromeric protein hcp-3): uncertain, WBPaper00005281
- elt-6 (Transcription factor elt-6): WBPaper00004833

Genes expressed here: WBPaper00040986 (12):
aptf-4, B0310.2, F38C2.7, his-72, hlh-26, hmg-11, lsy-27, nhr-25, sdz-28, sdz-38, sea-1, tbx-11
